Phenotype: normal growth on glucose carbon source
Species: Schizosaccharomyces pombe
Database: PomBase single-locus phenotype annotations
Description: A vegetative cell population growth phenotype in which cells grow normally (i.e. indistinguishably from wild type) in a medium containing glucose as the carbon source.
Identifier: FYPO:0001164
Synonyms: normal cell population growth on glucose carbon source; normal vegetative cell population growth on dextrose carbon source; normal vegetative cell population growth on glucose carbon source
Parent terms: is a normal vegetative cell population growth

Genes whose perturbation gives this phenotype (322):
- aca1: aca1+ (wild_type, Overexpression, cell growth assay) PMID:12761200; aca1delta (deletion, cell growth assay) PMID:12761200
- act1: act1+ (wild_type, Overexpression, cell growth assay) PMID:10526238
- alg6 (glucosyltransferase Alg6): alg6delta (deletion, cell growth assay) PMID:9813085
- alp21: alp21+ (wild_type, Overexpression, cell growth assay) PMID:10341216
- apn2: apn2delta (deletion, cell growth assay) PMID:22748672
- asf1: asf1-33 (amino_acid_mutation, Not assayed or wild type, cell growth assay) PMID:22291963
- atf1: atf1::ura4 (disruption, cell growth assay) PMID:9135083; atf1+ (wild_type, Overexpression, cell growth assay) PMID:24728197; atf1delta (deletion, cell growth assay) PMID:16603158; 2 more
- aur1: aur1+ (wild_type, Overexpression, cell growth assay) PMID:9472078
- avt5 (vacuolar amino acid transmembrane transporter Avt5): avt5delta (deletion, cell growth assay) PMID:20699567
- bcp1: bcp1+ (wild_type, Overexpression, cell growth assay) PMID:19229492; bcp1delta (deletion, cell growth assay) PMID:24521463
- brc1 (BRCT domain protein Brc1): brc1delta (deletion, cell growth assay) PMID:20661445; brc1delta (deletion, cell growth assay) PMID:22927644
- bsu1: bsu1delta (deletion, cell growth assay) PMID:15701794
- bub1: bub1delta (deletion, cell growth assay) PMID:28567704; bub1delta (deletion, cell growth assay) PMID:19965387; bub1delta (deletion, cell growth assay) PMID:26581324; 1 more
- bud23: bud23delta (deletion, cell growth assay) PMID:26890608
- byr1: byr1-K93M (amino_acid_mutation, Not assayed or wild type, cell growth assay) PMID:2300054; byr1-E229K (amino_acid_mutation, Not assayed or wild type, cell growth assay) PMID:2300054
- byr4: byr4-7A (amino_acid_mutation, Not assayed or wild type, cell growth assay) PMID:24920823
- cat1: cat1delta (deletion, cell growth assay) PMID:23934889
- cbf12 (DNA-binding transcription factor, CBF1/Su(H)/LAG-1 family Cbf12): cbf12delta (deletion, cell growth assay) PMID:19101542
- cbs2: cbs2delta (deletion, cell growth assay) PMID:22140232
- cdc6: cdc6-L591M (amino_acid_mutation, Not assayed or wild type, cell growth assay) PMID:22144917
- cdk9: cdk9-T212E (amino_acid_mutation, Not assayed or wild type, cell growth assay) PMID:18231579; cdk9-T212A (amino_acid_mutation, Not assayed or wild type, cell growth assay) PMID:18231579
- cds1: cds1-T206A,S207A,S208A,T213A (amino_acid_mutation, Not assayed or wild type, cell growth assay) PMID:19357077; cds1-S446A,S447A,S448A (amino_acid_mutation, Not assayed or wild type, cell growth assay) PMID:19357077; cds1-S343A (amino_acid_mutation, Not assayed or wild type, cell growth assay) PMID:19357077; 38 more
- chk1: chk1delta (deletion, cell growth assay) PMID:25269894; chk1delta (deletion, cell growth assay) PMID:25203555; chk1delta (deletion, cell growth assay) PMID:24006488
- ckk2: ckk2+ (wild_type, Overexpression, cell growth assay) PMID:25639242
- clp1: clp1delta (deletion, cell growth assay) PMID:18418059; clp1delta (deletion, cell growth assay) PMID:22645648
- clr1: clr1-5 (unknown, Not assayed or wild type, cell growth assay) PMID:8937982
- clr2: clr2-E22 (unknown, Not assayed or wild type, cell growth assay) PMID:8937982
- clr3 (class 2 histone deacetylase Clr3): clr3-E26 (unknown, Not assayed or wild type, cell growth assay) PMID:8937982
- clr4: clr4-S5 (unknown, Not assayed or wild type, cell growth assay) PMID:8937982; clr4delta (deletion, cell growth assay) PMID:18923422
- cmk1: cmk1delta (deletion, cell growth assay) PMID:25081204
- coq7: coq7delta (deletion, cell growth assay) PMID:23832353
- coq8: coq8delta (deletion, cell growth assay) PMID:21818608
- cor1 (cornichon family protein): cor1delta (deletion, cell growth assay) PMID:24059229
- cox18: cox18delta (deletion, cell growth assay) PMID:16911509
- cpp1 (protein farnesyltransferase beta subunit Cpp1): cpp1delta (deletion, cell growth assay) PMID:19620394
- crm1: crm1-K1 (amino_acid_mutation, Not assayed or wild type, cell growth assay) PMID:11318103; crm1-N1 (amino_acid_mutation, Not assayed or wild type, cell growth assay) PMID:11318103
- csi2: csi2delta (deletion, cell growth assay) PMID:25253718
- csk1: csk1delta (deletion, cell growth assay) PMID:18231579; csk1delta (deletion, cell growth assay) PMID:9857180
- ctf1: ctf1delta (deletion, cell growth assay) PMID:28567704
- ctf18: ctf18delta (deletion, cell growth assay) PMID:16040599; ctf18+ (wild_type, Overexpression, cell growth assay) PMID:16040599
- ctf8: ctf8delta (deletion, cell growth assay) PMID:16040599
- ctt1: ctt1delta (deletion, cell growth assay) PMID:24521463; ctt1delta (deletion, cell growth assay) PMID:27005325
- ctu1: ctu1delta (deletion, cell growth assay) PMID:23874237
- ctu2: ctu2delta (deletion, cell growth assay) PMID:23874237
- cyc1: cyc1delta (deletion, cell growth assay) PMID:23832353
- cys11: cys11delta (deletion, cell growth assay) PMID:18662319
- dam1: dam1-S143D (amino_acid_mutation, Not assayed or wild type, cell growth assay) PMID:22375062; dam1-T139A (amino_acid_mutation, Not assayed or wild type, cell growth assay) PMID:22375062; dam1-S143A (amino_acid_mutation, Not assayed or wild type, cell growth assay) PMID:22375062; 1 more
- dcc1: dcc1delta (deletion, cell growth assay) PMID:16040599
- ddb1: ddb1delta (deletion, cell growth assay) PMID:24652833
- dhp1: dhp1delta867-991 (partial_amino_acid_deletion, Not assayed or wild type, cell growth assay) PMID:11238999
- dis1: dis1delta (deletion, cell growth assay) PMID:12376568
- dis2: dis2-11 (amino_acid_mutation, Not assayed or wild type, cell growth assay) PMID:12376568
- dna2: dna2+ (wild_type, Overexpression, cell growth assay) PMID:25203555
- drp1: drp1-654 (amino_acid_mutation, Not assayed or wild type, cell growth assay) PMID:25269894
- dsc1: dsc1delta (deletion, cell growth assay) PMID:21504829
- dsc2: dsc2delta (deletion, cell growth assay) PMID:21504829
- dsc3: dsc3delta (deletion, cell growth assay) PMID:21504829
- dsc4: dsc4delta (deletion, cell growth assay) PMID:21504829
- dsc5: dsc5delta (deletion, cell growth assay) PMID:22086920
- ebs1 (EST1 family protein): esl1delta (deletion, cell growth assay) PMID:12676088
- ecl1: ecl1delta (deletion, cell growth assay) PMID:24696293
- ecl2 (protein Ecl2): ecl2delta (deletion, cell growth assay) PMID:24696293
- egt1: egt1delta (deletion, cell growth assay) PMID:27005325
- elf1: elf1-CDdelta (partial_amino_acid_deletion, Not assayed or wild type, cell growth assay) PMID:29844133
- elg1: elg1+ (wild_type, Overexpression, cell growth assay) PMID:16040599
- elp1: elp1delta (deletion, cell growth assay) PMID:23874237
- epe1: epe1delta (deletion, cell growth assay) PMID:28600551
- erd2 (HDEL receptor): erd2delta (deletion, cell growth assay) PMID:38360270
- erg31: erg31delta (deletion, cell growth assay) PMID:18310029
- erg32: erg32delta (deletion, cell growth assay) PMID:18310029
- erg4: erg4delta (deletion, cell growth assay) PMID:23145048
- erg5: erg5delta (deletion, cell growth assay) PMID:18310029; erg5delta (deletion, cell growth assay) PMID:23145048
- erh1: erh1delta (deletion, cell growth assay) PMID:23980030
- eso1: eso1-W804G (amino_acid_mutation, Not assayed or wild type, cell growth assay) PMID:23050226
- exg1: exg1delta (deletion, cell growth assay) PMID:20852022
- exg2: exg2delta (deletion, cell growth assay) PMID:20852022
- exg3: exg3delta (deletion, cell growth assay) PMID:20852022
- exo1: exo1delta (deletion, cell growth assay) PMID:23080121
- exo70: exo70delta (deletion, cell growth assay) PMID:21652630; exo70delta (deletion, cell growth assay) PMID:25724972
- fbh1: fbh1-L14A,P15A (amino_acid_mutation, Not assayed or wild type, cell growth assay) PMID:22292001
- fep1: fep1delta (deletion, cell growth assay) PMID:23115244
- fet4: fet4delta (deletion, cell growth assay) PMID:18203864
- fml1: fml1+ (wild_type, Overexpression, cell growth assay) PMID:22723423
- for3 (formin For3): for3delta (deletion, cell growth assay) PMID:21652630
- fxn1: fxn1deltaMLS (partial_amino_acid_deletion, Overexpression, cell growth assay) PMID:24997422
- gad8: gad8-S546A (amino_acid_mutation, Not assayed or wild type, cell growth assay) PMID:24247430
- gaf1: gaf1delta (deletion, cell growth assay) PMID:22900017
- gcn5: gcn5delta (deletion, cell growth assay) PMID:23874237
- gcs1: gcs1delta (deletion, cell growth assay) PMID:27005325
- gda1: gda1delta (deletion, cell growth assay) PMID:12686557
- ght1: ght1delta (deletion, cell growth assay) PMID:25411338
- ght2: ght2delta (deletion, cell growth assay) PMID:25411338
- ght3: ght3delta (deletion, cell growth assay) PMID:25411338
- ght4: ght4delta (deletion, cell growth assay) PMID:25411338
- ght5: ght5delta (deletion, cell growth assay) PMID:25411338
- ght6: ght6delta (deletion, cell growth assay) PMID:25411338
- ght7: ght7delta (deletion, cell growth assay) PMID:25411338
- ght8: ght8delta (deletion, cell growth assay) PMID:25411338
- gpt1: gpt1delta (deletion, cell growth assay) PMID:9813085
- gpx1: gpx1delta (deletion, cell growth assay) PMID:24521463
- grx1: grx1+ (wild_type, Overexpression, cell growth assay) PMID:15796926; grx1delta (deletion, cell growth assay) PMID:15796926
- grx2: grx2delta (deletion, cell growth assay) PMID:15796926; grx2delta (deletion, cell growth assay) PMID:20085751
- grx3: grx3delta (deletion, cell growth assay) PMID:15796926
- grx4: grx4+ (wild_type, Overexpression, cell growth assay) PMID:15796926; grx4-C35S (amino_acid_mutation, Not assayed or wild type, cell growth assay) PMID:25806539; grx4-C35S (amino_acid_mutation, Not assayed or wild type, cell growth assay) PMID:21531205
- grx5: grx5delta1-15 (partial_amino_acid_deletion, Overexpression, cell growth assay) PMID:15796926; grx5delta1-27 (partial_amino_acid_deletion, Overexpression, cell growth assay) PMID:15796926
- gsa1: gsa1delta (deletion, cell growth assay) PMID:27005325
- gsk3: gsk3delta (deletion, cell growth assay) PMID:27604537
- gsk31: gsk31delta (deletion, cell growth assay) PMID:27604537
- gst1: gst1delta (deletion, cell growth assay) PMID:12063243
- gst2: gst2delta (deletion, cell growth assay) PMID:12063243
- gst3: gst3delta (deletion, cell growth assay) PMID:12063243
- gtr1: gtr1-S16N (amino_acid_mutation, Not assayed or wild type, cell growth assay) PMID:29199950
- gtr2: gtr2-Q60L (amino_acid_mutation, Not assayed or wild type, cell growth assay) PMID:29199950
- hal4 (serine/threonine protein kinase Hal4): hal4delta (deletion, cell growth assay) PMID:15870269
- hat1: hat1delta (deletion, cell growth assay) PMID:17052979
- hip1: hip1delta (deletion, cell growth assay) PMID:20976105; hip1delta (deletion, cell growth assay) PMID:25602522
- hip4: hip4delta (deletion, cell growth assay) PMID:20976105
- hmg1: hmg1-1 (partial_amino_acid_deletion, Not assayed or wild type, cell growth assay) PMID:23145048
- hmt2: hmt2-E396K (amino_acid_mutation, Not assayed or wild type, cell growth assay) PMID:10224084; hmt2delta (deletion, cell growth assay) PMID:27005325
- hrp1: hrp1delta (deletion, cell growth assay) PMID:22990236; hrp1delta (deletion, cell growth assay) PMID:23032292
- hrp3 (CHD family chromatin remodeller Hrp3): hrp3delta (deletion, cell growth assay) PMID:25602522; hrp3delta (deletion, cell growth assay) PMID:23032292
- hsp104: hsp104delta (deletion, cell growth assay) PMID:26152728
- hst2: hst2delta (deletion, cell growth assay) PMID:17446861
- hut1: hut1delta (deletion, cell growth assay) PMID:11284010
- hxk2: hxk2delta (deletion, cell growth assay) PMID:8549830
- igo1: igo1delta (deletion, cell growth assay) PMID:26776736
- ima1: ima1delta (deletion, cell growth assay) PMID:21880100
- int6 (translation initiation factor): int6delta (deletion, cell growth assay) PMID:11071923; int6+ (wild_type, Overexpression, cell growth assay) PMID:12553909
- ire1: ire1delta (deletion, cell growth assay) PMID:23066505; ire1-H1018N (amino_acid_mutation, Not assayed or wild type, cell growth assay) PMID:23066505
- iss10: iss10delta (deletion, cell growth assay) PMID:23980030
- iss9: iss9delta (deletion, cell growth assay) PMID:23980030
- klp3: klp3delta (deletion, cell growth assay) PMID:12132578
- klp5: klp5delta (deletion, cell growth assay) PMID:18799626
- klp6: klp6delta (deletion, cell growth assay) PMID:18799626; klp6-NLSmut (amino_acid_mutation, Not assayed or wild type, cell growth assay) PMID:18799626
- lcf1: lcf1-E4 (amino_acid_mutation, Not assayed or wild type, cell growth assay) PMID:12684881; lcf1delta (deletion, cell growth assay) PMID:12684881
- lem2: lem2delta (deletion, cell growth assay) PMID:21880100; lem2delta (deletion, microscopy) PMID:21880100
- liz1: liz1delta (deletion, cell growth assay) PMID:15075270
- lon1 (Lon protease): lon1delta (deletion, cell growth assay) PMID:21354177
- lsc1: lsc1delta (deletion, cell growth assay) PMID:22144909
- lsd1: lsd1-ao (amino_acid_mutation, Not assayed or wild type, cell growth assay) PMID:32295063
- lsd2: lsd2-N1 (partial_amino_acid_deletion, Not assayed or wild type, cell growth assay) PMID:32295063; lsd2-ao (amino_acid_mutation, Not assayed or wild type, cell growth assay) PMID:32295063; lsd2-N2 (partial_amino_acid_deletion, Not assayed or wild type, cell growth assay) PMID:32295063; 1 more
- lsg1: lsg1delta (deletion, cell growth assay) PMID:22144909
- lsk1: lsk1delta (deletion, cell growth assay) PMID:22144909
- lys9: lys9delta (deletion, cell growth assay) PMID:26890608
- mad2: mad2delta (deletion, cell growth assay) PMID:28567704; mad2delta (deletion, cell growth assay) PMID:26581324
- man1: man1delta (deletion, cell growth assay) PMID:21880100
- map1 (DNA-binding transcription factor, MADS-box Map1): map1delta (deletion, cell growth assay) PMID:8668157
- mbx2: mbx2delta (deletion, cell growth assay) PMID:17881729
- mcs4: mcs4delta (deletion, cell growth assay) PMID:22912829; mcs4-D412N (amino_acid_mutation, Not assayed or wild type, cell growth assay) PMID:16087744
- mdb1: mdb1delta (deletion, cell growth assay) PMID:24806815
- mef2: gfm2delta (deletion, cell growth assay) PMID:27558664
- mei4: mei4delta (deletion, cell growth assay) PMID:29424342
- mfs2: mfs2delta (deletion, cell growth assay) PMID:34352089; mfs2-stemdead (nucleotide_mutation, Overexpression, cell growth assay) PMID:34352089
- mga2: mga2delta (deletion, cell growth assay) PMID:27053105
- mis12: mis12-537 (amino_acid_mutation, Not assayed or wild type, cell growth assay) PMID:26581324
- moc3: moc3delta (deletion, cell growth assay) PMID:16273369
- mpn1: mpn1+ (wild_type, Overexpression, cell growth assay) PMID:23022480
- mpr1: mpr1+ (wild_type, Overexpression, cell growth assay) PMID:20563653
- mra1: mra1-12a (amino_acid_mutation, Overexpression, cell growth assay) PMID:9133664; mra1-3 (amino_acid_mutation, Overexpression, cell growth assay) PMID:9133664; mra1-1 (amino_acid_mutation, Overexpression, cell growth assay) PMID:9133664
- mre11: mre11-W215C (amino_acid_mutation, Not assayed or wild type, cell growth assay) PMID:23080121
- mrp1: mrp1-stem1 (nucleotide_mutation, Not assayed or wild type, cell growth assay) PMID:8948095; mrp1-C357A (nucleotide_mutation, Not assayed or wild type, cell growth assay) PMID:8948095; mrp1-Pt1-2 (nucleotide_mutation, Not assayed or wild type, cell growth assay) PMID:8948095; 1 more
- mrz1: mrz1delta (deletion, cell growth assay) PMID:36088506
- mti3: mti3delta (deletion, cell growth assay) PMID:31350787
- mts4: mts4+ (wild_type, Overexpression, cell growth assay) PMID:12553909
- mug33: mug33delta (deletion, cell growth assay) PMID:21652630
- mus81: mus81-H189A,K192A (amino_acid_mutation, Not assayed or wild type, cell growth assay) PMID:23982516; mus81-R113A,K114A,R115A,K116A (amino_acid_mutation, Not assayed or wild type, cell growth assay) PMID:23982516
- nbs1: nbs1-K522A (amino_acid_mutation, Not assayed or wild type, cell growth assay) PMID:23080121; nbs1-K522D (amino_acid_mutation, Not assayed or wild type, cell growth assay) PMID:23080121; nbs1-K522E (amino_acid_mutation, Not assayed or wild type, cell growth assay) PMID:23080121
- nhe1: sod2-16 (unknown, Not assayed or wild type, cell growth assay) PMID:1314171; sod2-1 (unknown, Not assayed or wild type, cell growth assay) PMID:1314171
- nht1 (Ino80 complex HMG box subunit Nht1): nht1delta (deletion, cell growth assay) PMID:19933844
- nic1: nic1delta (deletion, cell growth assay) PMID:21840412; nic1-1 (disruption, Not assayed or wild type, cell growth assay) PMID:10748059
- npr2: npr2delta (deletion, cell growth assay) PMID:23934889
- nrd1: nrd1delta (deletion, cell growth assay) PMID:9671458
- nth1 (DNA endonuclease III): nth1delta (deletion, cell growth assay) PMID:22748672
- nts1 (protein Nts1): nts1delta (deletion, cell growth assay) PMID:25002536
- ntu1 (regulatory protein ntu1): ntu1delta (deletion, cell growth assay) PMID:22840777
- ntu2: ntu2delta (deletion, cell growth assay) PMID:22840777
- ofd2: ofd2delta (deletion, cell growth assay) PMID:21949882
- oga1: oga1delta (deletion, cell growth assay) PMID:23640107
- ogm1: ogm1delta (deletion, cell growth assay) PMID:15809069
- ogm2: ogm2delta (deletion, cell growth assay) PMID:15809069
- omh1: omh1delta (deletion, cell growth assay) PMID:19054127
- opi10 (hikeshi family nuclear import carrier Opi10): opi10delta (deletion, cell growth assay) PMID:24768994
- oxa101: oxa101delta (deletion, cell growth assay) PMID:16911509
- oxa102: oxa102delta (deletion, cell growth assay) PMID:16911509
- pab2: pab2delta (deletion, cell growth assay) PMID:23980030
- pap1: pap1delta (deletion, cell growth assay) PMID:23525001; pap1delta (deletion, cell growth assay) PMID:24521463; pap1delta (deletion, cell growth assay) PMID:16087744; 7 more
- pas1: pas1delta (deletion, cell growth assay) PMID:16115814
- pcf1: pcf1delta (deletion, cell growth assay) PMID:24478943
- pck1: pck1::ura4+ (disruption, Not assayed or wild type, cell growth assay) PMID:10504305
- pck2: pck2+ (wild_type, Overexpression, cell growth assay) PMID:11016847
- pcs2: pcs2delta (deletion, cell growth assay) PMID:27005325
- pet127: pet127delta (deletion, cell growth assay) PMID:17292401
- pfd5: pfd5delta (deletion, cell growth assay) PMID:11683500
- php2: php2delta (deletion, cell growth assay) PMID:23832353
- php4 (CCAAT-binding factor complex repressor Php4): php4delta (deletion, cell growth assay) PMID:23115244
- pkl1: pkl1delta (deletion, cell growth assay) PMID:8898367
- pku80: pku80delta (deletion, cell growth assay) PMID:23080121
- plb1: plb1delta (deletion, cell growth assay) PMID:12715160
- pmd1: pmd1delta (deletion, cell growth assay) PMID:24059229
- pmh1: pmh1-26 (amino_acid_mutation, Not assayed or wild type, cell growth assay) PMID:15829570
- pmk1: pmk1delta (deletion, cell growth assay) PMID:17881729
- pmp1: pmp1delta (deletion, cell growth assay) PMID:17881729; pmp1-M2 (nucleotide_mutation, Not assayed or wild type, cell growth assay) PMID:12931193; pmp1-M1 (nucleotide_mutation, Not assayed or wild type, cell growth assay) PMID:12931193; 5 more
- pmp20: pmp20delta (deletion, cell growth assay) PMID:24521463
- pmp3: pmp3delta (deletion, cell growth assay) PMID:16603158
- pmp31: pmp31delta (deletion, cell growth assay) PMID:16603158
- pmr1: pmr1delta (deletion, cell growth assay) PMID:15470240
- pnk1: pnk1delta (deletion, cell growth assay) PMID:22748672
- pob3: pob3delta (deletion, cell growth assay) PMID:23028377
- poz1: poz1delta (deletion, cell growth assay) PMID:25398909
- ppb1: ppb1delta (deletion, cell growth assay) PMID:12931193
- ppk11: ppk11delta (deletion, cell growth assay) PMID:20826805
- ppk3: ppk3delta (deletion, cell growth assay) PMID:27191590
- ppk32: ppk32delta (deletion, cell growth assay) PMID:27191590
- ppk9: ppk9delta (deletion, cell growth assay) PMID:22140232
- pps1: GFP-pps1 (fusion_or_chimera, Not assayed or wild type, cell growth assay) PMID:17905925; pps1delta (deletion, cell growth assay) PMID:17905925; pps1-GFP (fusion_or_chimera, Not assayed or wild type, cell growth assay) PMID:17905925; 1 more
- prr1: prr1delta (deletion, cell growth assay) PMID:10348908
- prt1: prt1delta (deletion, cell growth assay) PMID:22840777
- psd1 (phosphatidylserine decarboxylase Psd1): psd1delta (deletion, cell growth assay) PMID:19286980
- psd2: psd2delta (deletion, cell growth assay) PMID:19286980
- psd3: psd3delta (deletion, cell growth assay) PMID:19286980
- ptc1: ptc1delta (deletion, cell growth assay) PMID:8196617; ptc1delta (deletion, cell growth assay) PMID:17881729
- ptc2: ptc2delta (deletion, cell growth assay) PMID:17881729
- ptc3: ptc3delta (deletion, cell growth assay) PMID:17881729
- ptc4: ptc4delta (deletion, cell growth assay) PMID:25639242
- pth3: pth3delta (deletion, cell growth assay) PMID:23892058
- pth4: pth4delta (deletion, cell growth assay) PMID:23892058
- pub1: pub1delta (deletion, cell growth assay) PMID:18418059
- pxd1: pxd1delta (deletion, cell growth assay) PMID:25203555
- pyp1: pyp1delta (deletion, cell growth assay) PMID:7937842; pyp1-CD (partial_amino_acid_deletion, Overexpression, cell growth assay) PMID:7937842
- pyp2: pyp2-ND (partial_amino_acid_deletion, Overexpression, cell growth assay) PMID:7937842; pyp2deltaN(2) (partial_amino_acid_deletion, Overexpression, cell growth assay) PMID:7937842; pyp2-CD (partial_amino_acid_deletion, Overexpression, cell growth assay) PMID:7937842
- rad16: rad16delta (deletion, cell growth assay) PMID:25203555
- rad3: rad3delta (deletion, cell growth assay) PMID:22292001
- rad4: rad4-T15V (amino_acid_mutation, Not assayed or wild type, cell growth assay) PMID:24074952; rad4-R22E (amino_acid_mutation, Not assayed or wild type, cell growth assay) PMID:24074952; rad4-K56A (amino_acid_mutation, Not assayed or wild type, cell growth assay) PMID:24074952; 6 more
- rad51: rad51+ (wild_type, Overexpression, cell growth assay) PMID:24741789; rad51delta (deletion, cell growth assay) PMID:24741789
- rad52: rad22-E (unknown, Not assayed or wild type, cell growth assay) PMID:24741789
- rad57: rad57delta (deletion, cell growth assay) PMID:19185548
- raf2: raf2delta (deletion, cell growth assay) PMID:23050226
- rap1: rap1delta (deletion, cell growth assay) PMID:25398909
- ras1: ras1-val17 (amino_acid_mutation, Not assayed or wild type, cell growth assay) PMID:3002633; ras1delta (deletion, cell growth assay) PMID:3002633
- rdp1: rdp1+ (wild_type, Overexpression, cell growth assay) PMID:28541282; rdp1delta (deletion, cell growth assay) PMID:23050226
- red1: red1delta (deletion, cell growth assay) PMID:23980030
- red5: red5+ (wild_type, Overexpression, cell growth assay) PMID:23658229
- rep2 (transcriptional activator MBF subunit Rep2): rep2delta (deletion, cell growth assay) PMID:26890608
- rgf3: rgf3-3PA (unknown, Not assayed or wild type, cell growth assay) PMID:25428987
- rhb1 (Rheb GTPase Rhb1): rhb1-Q52R,I76F (amino_acid_mutation, Not assayed or wild type, cell growth assay) PMID:19620394; rhb1-V17G (amino_acid_mutation, Not assayed or wild type, cell growth assay) PMID:16262791; rhb1-P37A (amino_acid_mutation, Not assayed or wild type, cell growth assay) PMID:16262791; 12 more
- rhn1: rhn1delta (deletion, cell growth assay) PMID:23980030
- rho2: rho2delta (deletion, cell growth assay) PMID:9405296; rho2-C197S (amino_acid_mutation, Not assayed or wild type, cell growth assay) PMID:9405296
- rho3: rho3delta (deletion, cell growth assay) PMID:21652630
- rho4: rho4delta (deletion, cell growth assay) PMID:25724972
- rhp14: rhp14delta (deletion, cell growth assay) PMID:25203555
- rik1: rik1::LEU2 (disruption, Null, cell growth assay) PMID:8937982
- rkr1: rkr1delta (deletion, cell growth assay) PMID:26152728
- rna14: rna14-11 (amino_acid_mutation, Not assayed or wild type, cell growth assay) PMID:26581324
- rpb1: rpb1-CTD-S2A(5-16),CTDdelta(17-29) (amino_acid_deletion_and_mutation, Not assayed or wild type, cell growth assay) PMID:17502918; rpb1-CTD-S7A(r5-r29) (amino_acid_mutation, Not assayed or wild type, cell growth assay) PMID:22771993; rpb1-CTD-delta(r11-r29) (partial_amino_acid_deletion, Not assayed or wild type, cell growth assay) PMID:17502918
- rpn11: rpn11+ (wild_type, Overexpression, cell growth assay) PMID:12553909
- rpn12: rpn12-K29A,Q76A (amino_acid_mutation, Not assayed or wild type, cell growth assay) PMID:22906049
- rpt2: rpt2+ (wild_type, Overexpression, cell growth assay) PMID:12553909
- rrp1: rrp1delta (deletion, cell growth assay) PMID:19185548
- rrp2 (DNA translocase/ SUMO-targeted ubiquitin ligase E3): rrp2delta (deletion, cell growth assay) PMID:19185548
- rsc4: rsc4delta (deletion, cell growth assay) PMID:18622392
- rst2: rst2delta (deletion, cell growth assay) PMID:10982411
- rsv1: rsv1delta (deletion, cell growth assay) PMID:28342076
- saw1: saw1delta (deletion, cell growth assay) PMID:25203555
- sck1: sck1delta (deletion, cell growth assay) PMID:9560431
- sck2: sck2delta (deletion, cell growth assay) PMID:9560431
- scn1: scn1delta (deletion, cell growth assay) PMID:15126629
- sec8: sec8-1 (partial_amino_acid_deletion, Not assayed or wild type, cell growth assay) PMID:25724972
- sep1: sep1delta (deletion, cell growth assay) PMID:25908789
- set9: set9delta (deletion, cell growth assay) PMID:24806815
- sfr1: sfr1delta (deletion, cell growth assay) PMID:19185548
- sgo2: sgo2delta (deletion, cell growth assay) PMID:19965387
- shk1: shk1-M460G (amino_acid_mutation, Not assayed or wild type, cell growth assay) PMID:19029336
- shy1: shy1delta (deletion, cell growth assay) PMID:39289458
- sir2: sir2delta (deletion, cell growth assay) PMID:17446861
- skp1: skp1-A7 (amino_acid_mutation, Not assayed or wild type, cell growth assay) PMID:22292001
- sla1: sla1delta (deletion, cell growth assay) PMID:14665462
- slm9: slm9delta (deletion, cell growth assay) PMID:20976105
- slx8: slx8-R247G (amino_acid_mutation, Not assayed or wild type, cell growth assay) PMID:28552615
- smc5: smc5-R587E,R619E (amino_acid_mutation, Not assayed or wild type, cell growth assay) PMID:28134253; smc5-S610G (amino_acid_mutation, Not assayed or wild type, cell growth assay) PMID:28134253; smc5-W436A (amino_acid_mutation, Not assayed or wild type, cell growth assay) PMID:28134253; 1 more
- smc6: smc6-F528A (amino_acid_mutation, Not assayed or wild type, cell growth assay) PMID:28134253
- snf30: snf30delta (deletion, cell growth assay) PMID:18622392
- snf59: snf59delta (deletion, cell growth assay) PMID:18622392
- snr1: snr1delta (deletion, cell growth assay) PMID:23695164
- sod2: sod2-K126R (amino_acid_mutation, Not assayed or wild type, cell growth assay) PMID:21295010; sod2-K48R (amino_acid_mutation, Not assayed or wild type, cell growth assay) PMID:21295010; sod2-K68R (amino_acid_mutation, Not assayed or wild type, cell growth assay) PMID:21295010; 33 more
- spd1: spd1delta (deletion, cell growth assay) PMID:24652833
- spd2: spd2delta (deletion, cell growth assay) PMID:24652833
- spo9: spo9delta (deletion, cell growth assay) PMID:23145048
- SPOM_SPAC977.17: aqp1delta (deletion, cell growth assay) PMID:15031652
- SPOM_SPBC1773.12: SPBC1773.12delta (deletion, cell growth assay) PMID:22840777
- SPOM_SPBC1773.16C: SPBC1773.16cdelta (deletion, cell growth assay) PMID:22840777
- SPOM_SPBC530.02: SPBC530.02delta (deletion, cell growth assay) PMID:34352089
- srw1: srw1delta (deletion, cell growth assay) PMID:9571240
- srx1: srx1delta (deletion, cell growth assay) PMID:27005325
- ssa2: ssa2delta (deletion, cell growth assay) PMID:26152728
- ssp1: ssp1delta (deletion, cell growth assay) PMID:28600551
- ssp2: ssp2delta (deletion, cell growth assay) PMID:28600551; ssp2delta (deletion, cell growth assay) PMID:22140232; ssp2delta (deletion, cell growth assay) PMID:27604537
- sty1: sty1delta (deletion, cell growth assay) PMID:23695164; sty1delta (deletion, cell growth assay) PMID:16603158; sty1delta (deletion, cell growth assay) PMID:27005325; 2 more
- swi10: swi10delta (deletion, cell growth assay) PMID:25203555
- swi6: swi6::his1 (disruption, Not assayed or wild type, cell growth assay) PMID:8937982; swi6delta (deletion, cell growth assay) PMID:23050226
- taz1: taz1delta (deletion, cell growth assay) PMID:25398909
- tdp1: tdp1delta (deletion, cell growth assay) PMID:22748672
- tip41: tip41delta (deletion, cell growth assay) PMID:16297994
- toe3 (transcription factor): toe3delta (deletion, cell growth assay) PMID:22840777
- top1: top1delta (deletion, cell growth assay) PMID:16478992
- tor1: tor1-T1972A (amino_acid_mutation, Not assayed or wild type, cell growth assay) PMID:24247430; tor1-I1816T (amino_acid_mutation, Not assayed or wild type, cell growth assay) PMID:24247430; tor1-T1972D (amino_acid_mutation, Not assayed or wild type, cell growth assay) PMID:24247430; 1 more
- tor2: tor2-S1837E (amino_acid_mutation, Not assayed or wild type, cell growth assay) PMID:23934889; tor2-ts6 (amino_acid_mutation, Not assayed or wild type, cell growth assay) PMID:19620394; tor2-E2221K (amino_acid_mutation, Not assayed or wild type, cell growth assay) PMID:23934889; 1 more
- tps1: tps1delta (deletion, cell growth assay) PMID:8021171
- trm11: trm11delta (deletion, cell growth assay) PMID:26890608
- trm9: trm9delta (deletion, cell growth assay) PMID:26890608
- trx1: trx1delta (deletion, cell growth assay) PMID:18758731
- trx2: trx2delta (deletion, cell growth assay) PMID:18758731
- tsc1: tsc1delta (deletion, cell growth assay) PMID:16115814; tsc1delta (deletion, cell growth assay) PMID:19620394; tsc1delta (deletion, cell growth assay) PMID:29199950; 1 more
- tsc2: tsc2delta (deletion, cell growth assay) PMID:16115814; tsc2delta (deletion, cell growth assay) PMID:17179073; tsc2delta (deletion, cell growth assay) PMID:19620394; 3 more
- win1: win1-1 (unknown, Not assayed or wild type, cell growth assay) PMID:22912829; win1-1 (unknown, Not assayed or wild type, cell growth assay) PMID:16087744
- wis1 (mitogen-activated protein kinase kinase Wis1): wis1delta (deletion, cell growth assay) PMID:22912829; wis1delta (deletion, cell growth assay) PMID:17881729; wis1delta (deletion, cell growth assay) PMID:16087744; 1 more
- wis4 (MAP kinase kinase kinase Wis4): wis4delta (deletion, cell growth assay) PMID:22912829; wis4delta (deletion, cell growth assay) PMID:16087744
- ynd1: ynd1delta (deletion, cell growth assay) PMID:12686557
- yox1: yox1delta (deletion, cell growth assay) PMID:26890608
- yta12: yta12delta (deletion, cell growth assay) PMID:21354177
- zip1: zip1-sup9 (partial_amino_acid_deletion, Not assayed or wild type, cell growth assay) PMID:16087744; zip1-GFP (fusion_or_chimera, Not assayed or wild type, cell growth assay) PMID:28388826
- zip2: zip2delta (deletion, Substance quantification) PMID:18637840
- zrt1: zrt1delta (deletion, cell growth assay) PMID:18637840
